Organism: Homo sapiens
Source: GenCC gene-disease validity submissions

Genes (1):
- HMX1 (H6 family homeobox 1): definitive (autosomal recessive, ClinGen) PMID:18423520 PMID:19379485; strong (autosomal recessive, Labcorp Genetics (formerly Invitae)) PMID:18423520 PMID:19379485; supportive (autosomal recessive, Orphanet) PMID:18423520 PMID:25574057; definitive (autosomal recessive, G2P) PMID:18423520 PMID:25574057; 1 more

Disease: oculoauricular syndrome
Identifier: MONDO:0012802
